Organism: Homo sapiens
Source: miEAA, GO Annotations indirect mature

microRNAs (10):
hsa-miR-224-5p, hsa-miR-24-3p, hsa-miR-29a-3p, hsa-miR-29b-3p, hsa-miR-29c-3p, hsa-miR-30b-5p, hsa-miR-34a-5p, hsa-miR-34c-5p, hsa-miR-767-5p, hsa-miR-9-5p

microRNA set: cell migration involved in coronary angiogenesis (GO:0060981)
